# extracellular structure organization

Organism: Homo sapiens
Source: Harmonizome dataset GO Biological Process Annotations 2025
Set type: biological process
Association: gene-biological process associations from curated gene annotations
Measurement: association by literature curation

A process that is carried out at the cellular level which results in the assembly, arrangement of constituent parts, or disassembly of structures in the space external to the outermost structure of a cell. For cells without external protective or external encapsulating structures this refers to space outside of the plasma membrane, and also covers the host cell environment outside an intracellular parasite. (Gene Ontology, GO_0043062)

Genes (112):
- ABI3BP (ABI family member 3 binding protein)
- ADAMTS1 (ADAM metallopeptidase with thrombospondin type 1 motif 1)
- ADAMTS10 (ADAM metallopeptidase with thrombospondin type 1 motif 10)
- ADAMTS12 (ADAM metallopeptidase with thrombospondin type 1 motif 12)
- ADAMTS13 (ADAM metallopeptidase with thrombospondin type 1 motif 13)
- ADAMTS14 (ADAM metallopeptidase with thrombospondin type 1 motif 14)
- ADAMTS15 (ADAM metallopeptidase with thrombospondin type 1 motif 15)
- ADAMTS16 (ADAM metallopeptidase with thrombospondin type 1 motif 16)
- ADAMTS17 (ADAM metallopeptidase with thrombospondin type 1 motif 17)
- ADAMTS18 (ADAM metallopeptidase with thrombospondin type 1 motif 18)
- ADAMTS19 (ADAM metallopeptidase with thrombospondin type 1 motif 19)
- ADAMTS2 (ADAM metallopeptidase with thrombospondin type 1 motif 2)
- ADAMTS20 (ADAM metallopeptidase with thrombospondin type 1 motif 20)
- ADAMTS3 (ADAM metallopeptidase with thrombospondin type 1 motif 3)
- ADAMTS4 (ADAM metallopeptidase with thrombospondin type 1 motif 4)
- ADAMTS5 (ADAM metallopeptidase with thrombospondin type 1 motif 5)
- ADAMTS6 (ADAM metallopeptidase with thrombospondin type 1 motif 6)
- ADAMTS7 (ADAM metallopeptidase with thrombospondin type 1 motif 7)
- ADAMTS8 (ADAM metallopeptidase with thrombospondin type 1 motif 8)
- ADAMTS9 (ADAM metallopeptidase with thrombospondin type 1 motif 9)
- APLP1 (amyloid beta precursor like protein 1)
- APP (amyloid beta precursor protein)
- ATP7A (ATPase copper transporting alpha)
- C6orf15 (chromosome 6 open reading frame 15)
- CCDC80 (coiled-coil domain containing 80)
- COL10A1 (collagen type X alpha 1 chain)
- COL11A1 (collagen type XI alpha 1 chain)
- COL13A1 (collagen type XIII alpha 1 chain)
- COL14A1 (collagen type XIV alpha 1 chain)
- COL15A1 (collagen type XV alpha 1 chain)
- COL16A1 (collagen type XVI alpha 1 chain)
- COL17A1 (collagen type XVII alpha 1 chain)
- COL18A1 (collagen type XVIII alpha 1 chain)
- COL19A1 (collagen type XIX alpha 1 chain)
- COL1A2 (collagen type I alpha 2 chain)
- COL22A1 (collagen type XXII alpha 1 chain)
- COL23A1 (collagen type XXIII alpha 1 chain)
- COL24A1 (collagen type XXIV alpha 1 chain)
- COL27A1 (collagen type XXVII alpha 1 chain)
- COL28A1 (collagen type XXVIII alpha 1 chain)
- COL2A1 (collagen type II alpha 1 chain)
- COL3A1 (collagen type III alpha 1 chain)
- COL4A1 (collagen type IV alpha 1 chain)
- COL4A2 (collagen type IV alpha 2 chain)
- COL4A3 (collagen type IV alpha 3 chain)
- COL4A5 (collagen type IV alpha 5 chain)
- COL4A6 (collagen type IV alpha 6 chain)
- COL5A2 (collagen type V alpha 2 chain)
- COL5A3 (collagen type V alpha 3 chain)
- COL6A5 (collagen type VI alpha 5 chain)
- COL6A6 (collagen type VI alpha 6 chain)
- COL7A1 (collagen type VII alpha 1 chain)
- COL8A1 (collagen type VIII alpha 1 chain)
- COL8A2 (collagen type VIII alpha 2 chain)
- COL9A1 (collagen type IX alpha 1 chain)
- COL9A2 (collagen type IX alpha 2 chain)
- COL9A3 (collagen type IX alpha 3 chain)
- COLQ (collagen like tail subunit of asymmetric acetylcholinesterase)
- DMTF1 (cyclin D binding myb like transcription factor 1)
- ECM2 (extracellular matrix protein 2)
- FURIN (furin, paired basic amino acid cleaving enzyme)
- GFOD2 (Gfo/Idh/MocA-like oxidoreductase domain containing 2)
- HPSE2 (heparanase 2 (inactive))
- IBSP (integrin binding sialoprotein)
- ITGA2 (integrin subunit alpha 2)
- ITGB1 (integrin subunit beta 1)
- LRP12 (LDL receptor related protein 12)
- MANSC4 (MANSC domain containing 4)
- MATN1 (matrilin 1)
- MATN2 (matrilin 2)
- MATN3 (matrilin 3)
- MATN4 (matrilin 4)
- MIA (MIA SH3 domain containing)
- MMP1 (matrix metallopeptidase 1)
- MMP10 (matrix metallopeptidase 10)
- MMP11 (matrix metallopeptidase 11)
- MMP12 (matrix metallopeptidase 12)
- MMP13 (matrix metallopeptidase 13)
- MMP14 (matrix metallopeptidase 14)
- MMP15 (matrix metallopeptidase 15)
- MMP16 (matrix metallopeptidase 16)
- MMP17 (matrix metallopeptidase 17)
- MMP19 (matrix metallopeptidase 19)
- MMP2 (matrix metallopeptidase 2)
- MMP21 (matrix metallopeptidase 21)
- MMP23B (matrix metallopeptidase 23B)
- MMP24 (matrix metallopeptidase 24)
- MMP25 (matrix metallopeptidase 25)
- MMP26 (matrix metallopeptidase 26)
- MMP27 (matrix metallopeptidase 27)
- MMP28 (matrix metallopeptidase 28)
- MMP3 (matrix metallopeptidase 3)
- MMP7 (matrix metallopeptidase 7)
- MMP8 (matrix metallopeptidase 8)
- MMP9 (matrix metallopeptidase 9)
- NDNF (neuron derived neurotrophic factor)
- NF1 (neurofibromin 1)
- NPNT (nephronectin)
- OTOL1 (otolin 1)
- POSTN (periostin)
- PXDN (peroxidasin)
- RECK (reversion inducing cysteine rich protein with kazal motifs)
- SLC39A8 (solute carrier family 39 member 8)
- SMOC1 (SPARC related modular calcium binding 1)
- SMOC2 (SPARC related modular calcium binding 2)
- SPINK5 (serine peptidase inhibitor Kazal type 5)
- SPINT1 (serine peptidase inhibitor, Kunitz type 1)
- SPOCK2 (SPARC (osteonectin), cwcv and kazal like domains proteoglycan 2)
- TEX14 (testis expressed 14, intercellular bridge forming factor)
- TGFBI (transforming growth factor beta induced)
- TGFBR1 (transforming growth factor beta receptor 1)
- VIT (vitrin)

Link: http://amigo.geneontology.org/amigo/term/GO:0043062
